Organism: Homo sapiens
Source: Harmonizome dataset PhosphoSitePlus Phosphosite-Disease Associations
Set type: disease
Association: protein-disease associations where mutation of phosphosite on protein is implicated in disease
Measurement: association by literature curation

Genes (2):
GSK3B, PTPN11

Gene list: lymphoma
A malignant (clonal) proliferation of B- lymphocytes or T- lymphocytes which involves the lymph nodes, bone marrow and/or extranodal sites. This category includes Non-Hodgkin lymphomas and Hodgkin lymphomas.. A cancer that affects lymphocytes that reside in the lymphatic system and in blood-forming organs.|A general term for various neoplastic diseases of the lymphoid tissue.|Any of a group of malignant tumors of lymphoid tissue that differ from HODGKIN DISEASE, being more heterogeneous with respect to malignant cell lineage, clinical course, prognosis, and therapy. The only common feature among these tumors is the absence of giant REED-STERNBERG CELLS, a characteristic of Hodgkin's disease. (Experimental Factor Ontology, EFO_0000574)
